Gene group: Enok complex (ENOK-C)
Species: Drosophila melanogaster
Database: FlyBase gene groups
Identifier: FBgg0000604
Parent terms: subgroup of Chromatin modifying complexes (CHR-MOD-C)

Members (4):
Br140, Eaf6, enok, Ing5
